# CHK2 (checkpoint kinase 2)

Organism: Homo sapiens
Source: KEA3, The Kinase Library library
Content: substrates predicted from peptide-array kinase motifs

Predicted substrates (837):
AANAT, AATF, ABCB1, ABCC1, ABI1, ABI2, ABLIM3, ABR, ACIN1, ADCY5, ADGRG7, ADRA1A, ADRA1D, ADRB2, AEBP2, AGAP3, AKAP13, AKAP5, AKNA, ALDH1A3, ALDOA, ALDOC, ALKBH5, ALPK3, ANKHD1,
ANKRD17, ANKRD33B, ANKRD34A, ANKRD34B, ANKRD50, APBB2, APOBEC3B, APOBEC3G, AQP2, ARAP1, ARFGEF2, ARFIP1, ARHGAP19, ARHGAP21, ARHGAP22, ARHGAP23, ARHGAP25, ARHGAP26, ARHGAP27, ARHGAP32, ARHGAP35, ARHGAP39, ARHGAP45, ARHGAP6, ARHGAP9,
ARHGEF17, ARHGEF26, ARHGEF28, ARHGEF40, ARHGEF5, ARHGEF7, ARID4A, ASAP3, ASPM, ASXL2, ATF1, ATOSB, ATP10B, ATP1A1, ATP1B4, ATP2B1, ATR, ATRX, AURKA, AURKB, AURKC, BAHD1, BCL2L11, BCR, BICDL2,
BLTP1, BLVRA, BMP2K, BNIP3, BOD1L1, BRAF, BRCA1, BRD1, BRPF1, BSN, CABLES1, CACNA1B, CACNA1C, CACNG2, CAMKK1, CAMKK2, CAMSAP1, CAMSAP2, CARD9, CARHSP1, CASKIN1, CASKIN2, CASP9, CASR, CCAR2,
CCDC125, CCDC82, CCDC88A, CCDC88B, CCDC91, CCND1, CCPG1, CDC25A, CDC25B, CDC26, CDC27, CDC42BPA, CDC42EP1, CDCA2, CDCA7, CDK12, CDK13, CDK14, CDK16, CDK17, CDK18, CDK9, CDKN1A, CDKN1B, CDR2L,
CEBPB, CEP128, CEP131, CEP170, CEP170B, CEP57, CERK, CERT1, CFTR, CGNL1, CHEK1, CHERP, CHKB, CHN2, CHRND, CIBAR1, CLK2, CLK3, CNNM4, COBLL1, CPAP, CRACDL, CREB1, CREBBP, CRHR1,
CRTC3, CTBP1, CTDSPL2, CUX1, CYLD, CYS1, DAB2IP, DAP3, DAPK3, DAPP1, DCBLD1, DCLRE1C, DDA1, DDX20, DDX39A, DDX3X, DENND1C, DENND4A, DENND4C, DENND5B, DENND6A, DEPDC5, DESI1, DGAT1, DGKZ,
DHX15, DISP2, DLC1, DLG1, DLG5, DMTN, DMWD, DMXL1, DNAJC8, DOCK5, DOCK6, DOCK7, DONSON, DPH7, DPYSL2, DRD2, DRD3, DSN1, DSP, DST, DUOX1, DUSP11, DUSP7, DUSP9, E2F1,
ECT2, EDC3, EEFSEC, EGFR, EI24, EIF2AK3, EIF2B4, EIF4G1, EMSY, EP300, EP400, EPB41L4B, EPRS1, EPS15L1, EPS8L1, ERBB2, ERRFI1, ETV1, ETV5, EXD2, EXOC2, EXOC3L4, EZH2, FAM13A, FAM219A,
FAM53C, FANCM, FARP2, FASN, FERMT3, FGF2, FHOD1, FHOD3, FOXG1, FOXO3, FOXP1, FOXP3, FRMD4B, FRMD8, FRMPD3, FRYL, FXYD1, GAB2, GABRB1, GABRB3, GANAB, GAS2L1, GATA3, GATA4, GCLM,
GEMIN2, GIT1, GIT2, GLI1, GLI2, GNA13, GOLGA3, GOLGA4, GPR15, GPR161, GPR174, GPR183, GPSM2, GRAMD1B, GRIN1, GRIN2B, GRK7, GRM7, GRN, GTF2I, GTSE1, GUCA1B, HBP1, HEATR3, HECW1,
HECW2, HERC1, HEXIM1, HID1, HIPK2, HIVEP1, HIVEP2, HIVEP3, HMBOX1, HNF4A, HOXB6, HPS5, HSD17B11, HSF1, HSPB1, HTT, HUWE1, IER2, IL16, IL1A, ILDR1, INCENP, INF2, IQGAP2, IQGAP3,
IRF2BP2, IRF2BPL, IRS1, ISYNA1, ITGB3BP, ITPKB, ITPR1, ITPR2, ITPR3, ITPRID2, IWS1, JPH1, JPT1, KALRN, KANK4, KANSL1, KAT6A, KCNA1, KCNH2, KCNJ1, KCNJ16, KCNK2, KCNK3, KCNK9, KCNMA1,
KCNN2, KCNN3, KDM1A, KDM5C, KIAA1217, KIAA1671, KIF13B, KIF23, KIF2A, KIF2C, KIF4A, KIFAP3, KLC2, KLC3, KLC4, KNL1, KRT18, KRTCAP3, KSR1, KSR2, LAD1, LARP1, LARP4B, LATS2, LEMD2,
LIMA1, LIMD2, LIMK2, LLGL2, LNX1, LPAR1, LRRC1, LRRFIP1, LYL1, MAD1L1, MADD, MAGED2, MAGI3, MAP1S, MAP2, MAP3K11, MAP3K12, MAP4K1, MAP4K4, MAP4K5, MAP7D3, MAPKAP1, MARK1, MARK2, MARK3,
MATR3, MAZ, MB21D2, MCTP2, MED1, MEFV, MELTF, MEPCE, MEX3C, MFF, MGA, MICAL3, MICALL1, MIDEAS, MIIP, MINK1, MISP, MKI67, MLPH, MLX, MLXIPL, MORC3, MPP1, MPRIP, MPZ,
MRPL34, MRTFA, MS4A1, MST1R, MSX2, MTCH1, MTCL2, MTMR10, MTMR14, MTSS1, MTSS2, MTUS1, MVD, MYBPC3, MYCT1, MYD88, MYO10, MYO18A, MYO1E, MYO1F, MYO3A, MYO9B, MYOF, MYOM2, NADK,
NAV1, NBR1, NCAPH, NCF1, NCK1, NCKIPSD, NCOR1, NCOR2, NDRG3, NEBL, NECTIN4, NEDD4, NEDD4L, NEO1, NET1, NEXN, NGFR, NHS, NHSL3, NIFK, NIN, NLRP3, NOP56, NOS3, NOTCH2,
NOX5, NOXA1, NR2C1, NSD2, NSMCE4A, NTHL1, NUDC, NUMA1, NUMB, NUMBL, NUP133, NUP93, OBSCN, OGT, ORC1, OSBPL5, OXSR1, P2RY2, P4HA1, PABIR1, PABIR2, PACS1, PAK4, PAK6, PANK2,
PARD3, PARD3B, PARP10, PARP8, PATJ, PATL1, PBRM1, PCF11, PCM1, PDCD4, PDE11A, PDE3A, PDE3B, PDE4A, PDE4B, PDE4C, PDE4D, PDE7A, PDE7B, PELI1, PFAS, PFKFB2, PFKFB3, PHACTR2, PHACTR4,
PHETA1, PHF3, PHLPP2, PI4KA, PI4KB, PIGB, PIK3R5, PIMREG, PIN1, PINK1, PIP5K1C, PITPNM2, PITPNM3, PKD2, PKP1, PKP3, PKP4, PLCE1, PLCG2, PLCL1, PLCL2, PLD1, PLD2, PLEC, PLEK,
PLEKHA2, PLEKHA3, PLEKHA5, PLEKHA6, PLEKHG2, PLEKHG3, PLIN1, PLK1, PLK4, PLPP2, PLPP6, PLXNB1, PML, PNPLA2, PNPLA7, POLR2B, POLR3D, POU5F1, PPARGC1A, PPAT, PPFIBP1, PPFIBP2, PPHLN1, PPIP5K2, PPM1H,
PPP1R11, PPP1R12A, PPP1R13L, PPP1R16A, PPP1R16B, PPP1R1B, PPP1R3D, PPP1R3G, PPP1R8, PPP2R5C, PPP2R5D, PRDM2, PREX1, PRICKLE2, PRICKLE3, PRKACB, PRKAR1B, PRKD1, PRKD2, PRKD3, PRKDC, PRM2, PRMT5, PROM2, PROSER2,
PRPF38B, PRRC2B, PRRG4, PRXL2B, PSRC1, PTPDC1, PTPN12, PTPN14, PTPRA, PTS, PYGO2, RAB11FIP5, RAB18, RAB25, RABEP1, RACGAP1, RAF1, RALGAPA2, RALY, RANBP3, RAP1GAP2, RAPGEF2, RAPGEF6, RARA, RARG,
RASA4, RASA4B, RASAL2, RASAL3, RASGRF2, RASGRP1, RASGRP2, RASGRP3, RASSF1, RASSF4, RBBP6, RBM12, RBM12B, RBM15, RBM28, RCSD1, REEP4, REM1, REM2, REV3L, RGCC, RGS18, RHBDF1, RHBDF2, RICTOR,
RIMS1, RIMS2, RIMS3, RIN1, RIPOR2, RND3, RNF10, RNF157, RNF19A, RNF217, RPH3A, RPL15, RPL27A, RPL28, RPL34, RPS6, RPS6KB2, RPTOR, RRAD, RRP1B, RSBN1, RUFY1, RUNDC3A, S1PR1, SACK1B,
SACK1E, SACK1G, SACK1H, SAMD4A, SAMD4B, SAMSN1, SAPCD2, SASH3, SAV1, SBSPON, SCAF1, SCN8A, SCRIB, SECISBP2L, SELENON, SEMA6A, SEMA6B, SENP2, SETD1A, SETD2, SF1, SH3BP2, SH3PXD2A, SHANK1, SHANK3,
SHKBP1, SIPA1, SIPA1L1, SLA, SLA2, SLC12A5, SLC14A2, SLC18B1, SLC20A1, SLC20A2, SLC3A2, SLC43A2, SLC45A4, SLC4A1, SLC66A2, SLC6A15, SLC8B1, SLC9A1, SLK, SLX9, SMTNL2, SNTA1, SON, SORBS2, SOX9,
SP100, SPATA18, SPATA2L, SPATS2L, SPECC1L, SPEG, SPG11, SPN, SRF, SRGAP2, SRMS, SRRM1, SRRM2, SRSF1, SRSF10, SRSF12, SRSF2, SRSF3, SRSF7, SSB, SSH1, SSH3, SSTR5, STAG2, STAR,
STK11, STK24, STX6, SUCO, SUGP2, SUPT16H, SVIL, SYMPK, SYN1, SYNE2, SYNM, SYT6, SYTL1, TAB2, TACSTD2, TAF15, TAGAP, TAOK1, TASOR, TASOR2, TATDN2, TBC1D1, TBC1D30, TBC1D4, TBXA2R,
TCAP, TCF20, TERF1, TESK2, TESPA1, TFAP2A, TFB1M, THOC5, THRAP3, THSD1, TLK1, TLR4, TMEM131, TMEM163, TMEM200A, TMEM201, TMEM40, TNFRSF11A, TNIK, TNNI3, TNS2, TNS3, TOR4A, TP53RK, TPR,
TRA2A, TRA2B, TRAK1, TRAK2, TRAPPC10, TRIM17, TRIM33, TRIM7, TROAP, TRPC1, TRPC3, TRPM2, TRPM7, TRPS1, TRPV1, TRPV5, TRPV6, TTC21B, TUSC2, TWIST1, UBE2J1, UBE2O, UBR5, UHRF1, ULK1,
ULK2, URI1, USP13, USP21, USP35, UVRAG, VTI1B, WDR62, WDR81, WIPF2, WNK1, WNK4, WWC1, XAF1, XIRP1, YBX3, YJU2B, YLPM1, YTHDC1, ZBTB21, ZBTB44, ZC3H14, ZC3HAV1, ZCCHC17, ZDHHC5,
ZFC3H1, ZFP36L1, ZFP91, ZNF106, ZNF212, ZNF337, ZNF384, ZNF395, ZNF462, ZNF507, ZNF639, ZZEF1
